SLCO3A1
Homo sapiens, miEAA, miRTarBase mature

microRNAs (63):
hsa-miR-371b-5p, hsa-miR-181b-3p, hsa-miR-210-3p, hsa-miR-4420, hsa-miR-4689, hsa-miR-15b-5p, hsa-miR-6887-3p, hsa-miR-15a-5p, hsa-miR-874-5p, hsa-miR-4768-5p, hsa-miR-149-5p, hsa-miR-497-5p, hsa-let-7e-5p, hsa-miR-4433b-3p, hsa-miR-107, hsa-miR-1470, hsa-miR-370-5p, hsa-miR-371a-5p, hsa-miR-548j-3p, hsa-miR-4650-5p, hsa-miR-330-3p, hsa-miR-4635, hsa-miR-3150b-3p, hsa-miR-3907, hsa-miR-548aj-3p,
hsa-miR-6833-3p, hsa-miR-3974, hsa-miR-548aq-3p, hsa-miR-3919, hsa-miR-218-1-3p, hsa-miR-147b-3p, hsa-miR-424-5p, hsa-miR-4524a-5p, hsa-miR-4784, hsa-miR-616-5p, hsa-miR-4756-3p, hsa-miR-548ah-3p, hsa-miR-6838-5p, hsa-miR-6809-3p, hsa-miR-5582-3p, hsa-miR-373-5p, hsa-miR-195-5p, hsa-miR-372-5p, hsa-miR-6856-5p, hsa-miR-622, hsa-miR-4524b-5p, hsa-miR-374b-3p, hsa-miR-1972, hsa-miR-1224-3p, hsa-miR-4264,
hsa-miR-215-5p, hsa-miR-6858-5p, hsa-miR-933, hsa-miR-16-5p, hsa-miR-6765-3p, hsa-miR-548am-3p, hsa-miR-548ae-3p, hsa-miR-548x-3p, hsa-miR-6873-3p, hsa-miR-181b-2-3p, hsa-miR-192-5p, hsa-miR-103a-3p, hsa-miR-6758-5p
